Transcription factor: ZNF37A (zinc finger protein 37A)
Species: Homo sapiens
Database: ChEA3, Enrichr query co-occurrence library
Content: the 300 genes that most often appear with the factor in gene lists submitted for enrichment analysis

Co-occurring genes (299):
NCOA3, LCOR, EGR1, HHAT, NFAT5, CDK6, AURKB, ATRX, ZNF33A, PDPK1, PXDN, TET2, REV3L, ZNF91, BHLHE40, AKAP9, BBX, CHD9, CCDC88A, INSL6, HOOK3, ZMAT3, GOLGB1, SAMD9, PIK3C2A,
LRIG1, PCDHB16, ZBTB38, RFX7, PIK3R1, HOOK1, MELTF, CHD6, NFIB, ANKRD12, SERPINB8, BRWD1, BAZ2B, XRN1, DICER1, POLR1B, PRNP, N4BP2, ARID5B, ZBTB41, HNRNPU, PRKACB, OTUD4, LPP, TTC3,
ZNF107, SLC38A1, ANK3, PHACTR2, DDIT4, NF1, CDC42BPA, ZNF37BP, ABL2, JMJD1C, VPS13A, ARID2, KMT2A, ZNF302, PRRC2C, MBNL1, HOOK2, ZNF248, SACS, ELK4, SMG1, EEA1, CTDSP2, DDR2, MDM2,
HELZ, ROCK2, KIF20B, CADPS2, ZC3HAV1, KLHL24, PGAP1, QSER1, FKTN, BPTF, DST, COLEC11, POLR1G, VPS13C, RANBP2, FAM13B, MDM4, UHMK1, NFIA, ATM, SMAD5, TMEM64, BOD1L1, TAOK1, NUFIP2,
CREBRF, BMPR2, ZFX, KLF12, ZNF292, EPRS1, ITGB8, NIPBL, ZNF280D, EDEM3, PHIP, DCBLD2, ZNF780B, NR3C1, FZD9, ARRDC4, NKTR, BCLAF1, GCC2, PTPN18, CFLAR, RICTOR, EIF2AK2, TP53INP1, PHF3,
SLC39A10, DPYSL2, HIF1A, ZKSCAN1, MYBL1, AHCTF1, GOLGA4, FNDC3A, SLC38A2, ARL4C, UBN2, TEAD1, SOCS6, TPR, STEAP2, PPP1R9A, KLF6, CHD1, TCF7L2, MAP1B, LYSMD3, PLK2, ZNF621, CEP350, TRAF3,
SMARCAD1, ZNF260, MKI67, ARID4A, SLC7A11, PHC3, MLF2, ASCC3, SLFN5, KAT6B, TNRC6B, LNPEP, ARHGAP12, PMAIP1, RNF213, ARL5B, AFF4, CPEB4, ZNF117, DENND1B, CLOCK, DMTF1, GNPDA1, TRIP11, AKAP11,
ZEB1, BCAT1, SRCAP, SLC26A2, ATOSA, PLEKHA1, ZFHX3, ASAP1, NRIP1, PTAR1, HMGCS1, MAN1A1, ZNF268, MGAM, ETNK1, RORA, MON2, CEMIP2, TRPM7, SEMA3A, WNK1, PPM1K, MTUS1, DENND4A, ARHGAP42,
ZNF708, PTP4A3, SYNE2, BCL2, FAT1, DAAM1, ABLIM1, ZNF33B, BTG2, CENPF, ZNF25, ANKRD36, ARHGAP5, TNPO1, TRPS1, SENP7, IFIT3, ZNF605, HSPH1, ITPR2, PGM2L1, PSD3, MINDY2, TMPO, PDE4D,
ARID4B, MYCBP2, ZHX1, UBXN7, IFIT1, OGA, ZNF480, CENPE, PPP1R12A, FOS, RHOBTB3, FAM169A, IL6ST, RRM2B, DTX3L, ZNF451, KLF7, CREB1, ARHGAP21, THBS1, MAN1A2, FRYL, PARP14, ROCK1, SMC5,
GK5, MKLN1, SPATS2L, TXNIP, CCND1, OGT, ZFC3H1, NR1D2, PUS7L, ADAMTS1, MALAT1, IFI16, ZNF254, RO60, USP53, PRKCSH, FOXP1, USP47, BIRC3, MTR, MBNL2, FGD4, SMIM29, MIB1, ADD3,
LPGAT1, MGAT4A, INO80D, CASP8AP2, TGFBR3, IGF1R, OSBPL8, XAF1, PARP9, FKBP5, BTAF1, MXI1, ZNF644, RAB11FIP2, PCMTD1, TACC1, HDAC9, LYST, ATXN1, NSD1, BIRC6, CDKN1A, PIKFYVE, RBL1
